GO term: blood vessel development
Species: Xenopus tropicalis
Database: Gene Ontology annotations
Description: The process whose specific outcome is the progression of a blood vessel over time, from its formation to the mature structure. The blood vessel is the vasculature carrying blood.
Identifier: GO:0001568
Parent terms: is a animal gross anatomical part developmental process; part of vasculature development
Child terms with annotated genes: blood vessel maturation (1); angioblast cell differentiation (1); blood vessel morphogenesis (63); artery development (2); venous blood vessel development (1); coronary vasculature development (1); glomerulus vasculature development (1)
Aspect: biological process
Evidence codes: IBA biological aspect of ancestor; IEA electronic annotation

Genes annotated directly (3):
- angpt1 (angiopoietin 1): acts upstream of or within, IEA
- bmpr2 (bone morphogenetic protein receptor type II): involved in, IBA
- egfl7 (EGF like domain multiple 7): acts upstream of or within, IEA

Further genes annotated to more specific terms (64):
kdrl, amot, angpt2, ackr3, ramp2, vegfa, pdgfrb, prcp, c1galt1, osr1, loxl2, meis1, flt4, apold1, tfap2b, lama1, LOC100485879, LOC100486174, ccbe1, esm1, nrp1, kdr, sox18, reck, epas1,
plekhg5, adgra2, pdcl3, pknox1, itga5, XB5871033, efnb2, pdgfa, ccm2, itgav, aplnr, rnf213.2, scg2, hhex, LOC100486323, amotl1, e2f7, e2f8, tbx4, nrp2, calhm4, aga, rnf213, vegfd, sox17a,
amotl2, pdgfb, tcf21, fgfr2, rasip1, hpse, itga2b, vegfb, acvrl1, LOC100486030, srf, ptprb, tek, jag1
